Disease: autosomal dominant primary microcephaly
Species: Homo sapiens
Database: GenCC gene-disease validity submissions
Identifier: MONDO:0007988

Genes (3):
- DPP6 (dipeptidyl peptidase like 6): supportive (autosomal dominant, Orphanet) PMID:23832105
- LMNB1 (lamin B1): supportive (autosomal dominant, Orphanet) PMID:32910914
- SNW1 (SNW domain containing 1): supportive (autosomal dominant, Orphanet) PMID:40608414
